decreased level of histone H4 in cell
Schizosaccharomyces pombe, PomBase single-locus phenotype annotations

A cell phenotype observed in the vegetative growth phase of the life cycle in which the amount of histone H4 measured in the cell is lower than normal.

Identifier: FYPO:0007324
Synonyms: decreased cellular histone H4 level; decreased histone H4 level during vegetative growth; decreased level of histone H4 in cell during vegetative growth; reduced level of histone H4 in cell
Parent terms: is a decreased protein level during vegetative growth

Genes whose perturbation gives this phenotype (5):
- asf1 (histone H3-H4 chaperone Asf1): asf1-AID (fusion_or_chimera, Not assayed or wild type, Western blot assay) PMID:39878217
- hhf1 (histone H4 h4.1): hhf1-KR (amino_acid_mutation, Not assayed or wild type, Western blot assay) PMID:30992049
- hhf2 (histone H4 h4.2): hhf2-KR (amino_acid_mutation, Not assayed or wild type, Western blot assay) PMID:30992049
- hhf3 (histone H4 h4.3): hhf3-KR (amino_acid_mutation, Not assayed or wild type, Western blot assay) PMID:30992049
- vid21 (NuA4 histone acetyltransferase complex scaffold subunit Vid21/Eaf1): vid21+ (wild_type, Knockdown, Western blot assay) PMID:30992049
